microRNA set: PPAR-γ
Species: Mus musculus
Database: miEAA, NPInter precursor

microRNAs (1):
- mmu-mir-27a
